Organism: Rattus norvegicus
Source: Gene Ontology annotations
Aspect: biological process
Evidence codes: IEA electronic annotation; ISO sequence orthology; ISS sequence or structural similarity

Genes annotated directly (1):
- Cd4 (Cd4 molecule): involved in, IEA; ISO; ISS PMID:9551897

Further genes annotated to more specific terms (48):
Aire, Atg5, Batf, Bcl11b, Bcl2, Braf, Btnl3, Card11, Ccr7, Cd1d1, Cd28, Cd3d, Cd3e, Cd3g, Cd74, Ctsl, Cyld, Dock2, Fas, Gata3, Gli3, Il15, Il4, Il6, Il6r,
Irf4, Jag2, Ly9, Mink1, Mtor, Nfatc3, Otud5, Ptprc, Rhoa, RT1-DMa, Shh, Skint10, Slamf6, Spn, Srf, Stat3, Stat6, Stk11, Syk, Tbx21, Themis, Tox, Zap70

GO term: T cell selection
The process in which T cells that express T cell receptors that are restricted by self MHC protein complexes and tolerant to self antigens are selected for further maturation.
Identifier: GO:0045058
Synonyms: T lymphocyte selection; T-cell selection; T-lymphocyte selection
Parent terms: is a immune system process; part of T cell differentiation
Child terms with annotated genes: beta selection (3); positive T cell selection (33); negative T cell selection (15); thymic T cell selection (24); extrathymic T cell selection (3)
